Organism: Homo sapiens
Source: Enrichr library GeDiPNet 2023
Set type: genes associated with a disease
Resource: http://gedipnet.bicnirrh.res.in/

Genes (79):
ADCY2, ADD3, AKR1C4, ANK3, BDNF, BHLHE40, CACNA1C, CACNA1D, CCK, CCL2, CD47, COMT, CPLX1, CPLX2, DIXDC1, DNAH8, DRD1, DRD5, FADS2, FSTL5, GAD1, GAD2, GRIK2, GRIN2A, GRK3,
GSK3A, GSK3B, HDAC5, HSPA4, HTR2A, INS, ITIH1, LMAN2L, ME2, MRPS33, MTHFR, NCAN, NDUFV2, NR3C1, NTNG1, NTNG2, NTRK1, NTRK2, PACS1, PC, PDE4B, PLEKHO1, POMC, POU3F2, PREP,
PVALB, RELN, RIMS1, RPS6KA2, S100B, SCN2A, SERPINA1, SHANK2, SHANK3, SLC25A13, SLC5A3, SLC6A4, SNAP25, SP4, SRPK2, SSBP2, STAB1, STARD9, STK4, TAC1, TACR1, TENM4, THSD7A, TRANK1, TRPC3,
TRPM2, TSHB, ZCCHC2, ZNF592

Gene set: Manic Disorder
